Gene list: PMC6151027-12864 2018 5080 MOESM6 ESM.xlsx-Synthesis Of Lipid 215 AR-DEGs-Symbol AR
Species: Homo sapiens
Database: Enrichr library Rummagene transcription factors
Study: PMC6151027
Set type: gene sets mined from supplementary tables of open-access papers
Resource: https://rummagene.com/

Genes (222):
ABAT, ABCA8, ABCB1, ABCC4, ABCD3, ABCG8, ABHD5, ACACA, ACAT2, ACLY, ACSL3, ACSL5, ACSM3, ADA, ADH1A, ADH1B, ADH1C, ADIPOQ, AGPAT2, ALG12, ALG2, ANG, APOA4, APOA5, APOB,
ARF6, ASAH1, ATP1A1, B4GALT6, BAK1, BMP5, BMP6, BNIP3, BRCA1, C5, CADM1, CASP8, CD36, CD74, CEBPB, CEPT1, CES1, CES1P1, CHKA, CNTF, COX7A2, COX7A2P2, CREB3L3, CREBL2, CREM,
CRHR2, CXCL12, CYP1B1, CYP2R1, CYP39A1, CYP7A1, CYP8B1, DAB1, DAGLA, DDX20, DECR1, DEGS1, DGKQ, DGKZ, DHCR24, DHCR7, DHDDS, DPP4, EDNRA, EGFR, EIF6, ELOVL1, ELOVL2, ELOVL5, ELOVL6,
ELOVL7, ENPP2, EPHX2, EREG, ESR1, ETNK2, F2, F2RL1, FABP1, FABP5, FABP5P3, FADS1, FADS2, FASN, FDFT1, FDPS, FDXR, FGFR3, FITM2, FN1, FOXO3, FYN, GBGT1, GCDH, GGPS1,
GGT5, GHR, GNAI3, GNPAT, GPAM, GPAT4, GPLD1, GPR39, GSTA1, GSTA2, GSTA3, GSTA5, HACD2, HGF, HMGCR, HMOX1, HMOX2, HSD17B7, HSD3B1, HSD3B2, HSD3B7, HSPA8, IDH1, IGFBP2, IL18,
INSIG1, ITGB2, JAZF1, KDSR, KITLG, KLF11, LCAT, LDLR, LIMK1, LIPC, LPIN1, LPL, LSS, LYN, MAP2K1, MAPK14, MC5R, ME1, MGST3, MIF, MOG, MOGAT1, MTOR, MTTP, MVD,
MYO5A, NAPEPLD, NCAM1, NOS2, NPC2, NR0B1, NR1H4, ODC1, PCYT1A, PCYT2, PDE5A, PDGFA, PDHA1, PDHB, PDK4, PDSS1, PEMT, PGD, PIGC, PIGV, PIK3CG, PIK3R1, PIP5K1B, PISD, PLAA,
PLIN2, PNPLA3, POR, PPARA, PPARD, PPARG, PPARGC1A, PPAT, PRNP, PROX1, PRPF19, PTDSS1, PTGDS, PTPN11, RAB27A, RARB, RGN, RGS2, RHOQ, SCAP, SCD, SEC14L2, SELENOI, SERINC5, SGPL1,
SH3KBP1, SH3YL1, SIRT1, SLC1A1, SLC27A4, SLCO1B1, SLCO1B3, SLCO1B7, SMPD4, SOCS3, SORBS1, SPTLC2, SREBF2, ST3GAL5, ST8SIA5, STARD4, TFCP2L1, TLR3, TNFSF10, VWF, WWOX, YWHAG
